Organism: Sus scrofa
Source: Gene Ontology annotations
Aspect: biological process
Evidence codes: IEA electronic annotation

Genes annotated directly (2):
- ARF6 (ADP ribosylation factor 6): involved in, IEA
- RAB11FIP3 (RAB11 family interacting protein 3): involved in, IEA

GO term: protein localization to cleavage furrow
A process in which a protein is transported to, or maintained in, a location within a cleavage furrow.
Identifier: GO:1905345
Synonyms: protein localisation in cleavage furrow; protein localisation to cleavage furrow; protein localization in cleavage furrow
Parent terms: is a protein localization to membrane; is a protein localization to cell division site; is a protein localization to cell periphery
